paraspeckles (GO:0042382)
Homo sapiens, miEAA, GO Annotations indirect mature

microRNAs (186):
hsa-let-7c-5p, hsa-let-7f-1-3p, hsa-miR-1-3p, hsa-miR-10a-5p, hsa-miR-1197, hsa-miR-1207-5p, hsa-miR-1229-3p, hsa-miR-1237-3p, hsa-miR-124-3p, hsa-miR-1247-3p, hsa-miR-1248, hsa-miR-1252-3p, hsa-miR-127-3p, hsa-miR-1277-5p, hsa-miR-1283, hsa-miR-1296-5p, hsa-miR-1297, hsa-miR-1299, hsa-miR-1301-3p, hsa-miR-1322, hsa-miR-140-3p, hsa-miR-141-3p, hsa-miR-148a-3p, hsa-miR-148b-3p, hsa-miR-149-5p,
hsa-miR-155-5p, hsa-miR-15b-5p, hsa-miR-17-5p, hsa-miR-1827, hsa-miR-183-5p, hsa-miR-187-3p, hsa-miR-187-5p, hsa-miR-18a-3p, hsa-miR-191-5p, hsa-miR-1910-3p, hsa-miR-192-5p, hsa-miR-193b-3p, hsa-miR-197-5p, hsa-miR-205-5p, hsa-miR-206, hsa-miR-20a-5p, hsa-miR-21-5p, hsa-miR-215-5p, hsa-miR-218-5p, hsa-miR-221-3p, hsa-miR-222-3p, hsa-miR-2681-5p, hsa-miR-26a-5p, hsa-miR-26b-5p, hsa-miR-27a-3p,
hsa-miR-27b-3p, hsa-miR-296-3p, hsa-miR-29a-3p, hsa-miR-29b-3p, hsa-miR-3064-5p, hsa-miR-30a-5p, hsa-miR-30b-5p, hsa-miR-30c-2-3p, hsa-miR-3117-3p, hsa-miR-3132, hsa-miR-3156-3p, hsa-miR-3161, hsa-miR-3179, hsa-miR-3180-5p, hsa-miR-3189-5p, hsa-miR-320a-3p, hsa-miR-329-3p, hsa-miR-331-3p, hsa-miR-335-5p, hsa-miR-339-5p, hsa-miR-346, hsa-miR-3612, hsa-miR-3613-3p, hsa-miR-362-3p, hsa-miR-3646,
hsa-miR-3662, hsa-miR-3668, hsa-miR-3675-5p, hsa-miR-374b-3p, hsa-miR-375-3p, hsa-miR-376a-2-5p, hsa-miR-383-5p, hsa-miR-3912-3p, hsa-miR-3935, hsa-miR-3936, hsa-miR-3941, hsa-miR-4252, hsa-miR-4301, hsa-miR-4323, hsa-miR-4438, hsa-miR-4465, hsa-miR-4511, hsa-miR-4512, hsa-miR-4514, hsa-miR-4537, hsa-miR-454-5p, hsa-miR-455-3p, hsa-miR-4643, hsa-miR-4650-3p, hsa-miR-466,
hsa-miR-4668-3p, hsa-miR-4672, hsa-miR-4685-5p, hsa-miR-4690-3p, hsa-miR-4692, hsa-miR-4698, hsa-miR-4729, hsa-miR-4756-3p, hsa-miR-4763-3p, hsa-miR-4773, hsa-miR-4789-3p, hsa-miR-4794, hsa-miR-484, hsa-miR-498-5p, hsa-miR-5003-3p, hsa-miR-505-5p, hsa-miR-5089-3p, hsa-miR-513a-5p, hsa-miR-5186, hsa-miR-544a, hsa-miR-548ae-3p, hsa-miR-548ah-3p, hsa-miR-548aj-3p, hsa-miR-548am-3p, hsa-miR-548aq-3p,
hsa-miR-548as-3p, hsa-miR-548b-3p, hsa-miR-548c-3p, hsa-miR-548j-3p, hsa-miR-548v, hsa-miR-548x-3p, hsa-miR-554, hsa-miR-5582-3p, hsa-miR-5585-3p, hsa-miR-5682, hsa-miR-5685, hsa-miR-5689, hsa-miR-5694, hsa-miR-5697, hsa-miR-577, hsa-miR-585-5p, hsa-miR-603, hsa-miR-605-5p, hsa-miR-6069, hsa-miR-607, hsa-miR-6128, hsa-miR-613, hsa-miR-615-3p, hsa-miR-627-3p, hsa-miR-6499-3p,
hsa-miR-650, hsa-miR-6504-5p, hsa-miR-6508-3p, hsa-miR-6511a-5p, hsa-miR-6516-5p, hsa-miR-664a-5p, hsa-miR-6755-5p, hsa-miR-6808-5p, hsa-miR-6837-5p, hsa-miR-6864-5p, hsa-miR-6868-3p, hsa-miR-6881-5p, hsa-miR-6883-3p, hsa-miR-6890-5p, hsa-miR-6893-5p, hsa-miR-6895-5p, hsa-miR-7113-5p, hsa-miR-7151-3p, hsa-miR-7160-3p, hsa-miR-7161-3p, hsa-miR-744-5p, hsa-miR-7515, hsa-miR-7852-3p, hsa-miR-8060, hsa-miR-8063,
hsa-miR-8076, hsa-miR-8084, hsa-miR-8086, hsa-miR-8485, hsa-miR-875-3p, hsa-miR-889-3p, hsa-miR-9-5p, hsa-miR-92a-3p, hsa-miR-92b-3p, hsa-miR-93-5p, hsa-miR-940
